DG(14:0/0:0/20:1n9)
Homo sapiens, Harmonizome dataset HMDB Metabolites of Enzymes

Link: http://www.hmdb.ca/metabolites/HMDB55963
Set type: metabolite
Association: protein-metabolite associations by manual literature curation
Measurement: association by literature curation

Genes (108):
PLCB1, KSR2, PRKCZ, ARHGEF2, PNLIPRP1, PLCG2, ARHGEF28, PRKCD, BRAF, UNC13C, PLCD3, LPL, AWAT1, UNC13A, DGKI, LIPF, KSR1, PNLIPRP3, MYO9B, DGAT1, PLPP3, DGKE, SGMS1, PITPNM1, RASGRP2,
LIPG, PRKD3, PNPLA4, MOGAT3, CDC42BPA, UNC13B, CEL, LIPE, PRKD1, DGAT2L6, CDS1, STAC3, DGKD, PLCD1, PLCD4, PNLIP, MOGAT2, SLC27A1, PLCB2, PRKD2, LIPC, PGS1, AGK, DGKH, PRKCE,
ROCK1, PRKCH, CDC42BPG, VAV2, DAGLB, DGAT2, PNLIPRP2, MOGAT1, ARHGAP45, PRKCA, TRPC6, RASGRP1, RASGRP4, PLCE1, PLPP2, CDIPT, PRKCG, DGKB, PLEKHM3, ARAF, DGKQ, RASSF1, AWAT2, PLEKHM1, PLPP1,
PRKCB, TRPC3, DAGLA, RAF1, CDS2, PCYT1A, SGMS2, PNPLA2, PLCG1, RAPGEF2, CHPT1, DGKA, PRKCI, DGKK, ROCK2, PLCB3, PLCZ1, PLCH2, AKAP13, VAV3, CIT, PRKCQ, TRPC7, CDC42BPB, PLCH1,
GAL3ST1, PNPLA3, GMIP, PLCB4, DGKG, DEF8, TNS2, ARHGAP29
